3',5'-cyclic-GMP phosphodiesterase activity
Sus scrofa, Gene Ontology annotations

Catalysis of the reaction: 3',5'-cyclic GMP + H2O = GMP + H+.

Identifier: GO:0047555
Synonyms: 3',5' cyclic-GMP phosphodiesterase activity; cGMP phosphodiesterase activity; cGMP-specific phosphodiesterase activity; cyclic GMP phosphodiesterase activity; guanosine cyclic 3',5'-phosphate phosphodiesterase activity
Parent terms: is a 3',5'-cyclic-nucleotide phosphodiesterase activity
Child terms with annotated genes: calmodulin-activated dual specificity 3',5'-cyclic-GMP, 3',5'-cyclic-AMP phosphodiesterase activity (1); calmodulin-activated 3',5'-cyclic-GMP phosphodiesterase activity (1)
Aspect: molecular function
Evidence codes: IBA biological aspect of ancestor; IEA electronic annotation; ISS sequence or structural similarity

Genes annotated directly (5):
- PDE6A (phosphodiesterase 6A): contributes to, IEA | enables, IBA; IEA
- PDE11A (phosphodiesterase 11A): enables, IEA; IBA
- PDE9A (phosphodiesterase 9A): enables, IEA; IBA
- PDE6B (phosphodiesterase 6B): contributes to, IEA | enables, IBA; IEA
- PDE2A (phosphodiesterase 2A): enables, ISS; IEA

Genes annotated directly: enables, IBA; IEA (9):
- PDE10A (phosphodiesterase 10A)
- PDE8B (phosphodiesterase 8B)
- PDE3A (phosphodiesterase 3A)
- PDE3B (phosphodiesterase 3B)
- PDE7A (phosphodiesterase 7A)
- PDE6C (phosphodiesterase 6C)
- PDE4B (phosphodiesterase 4B)
- PDE7B (phosphodiesterase 7B)
- PDE4A (phosphodiesterase 4A)

Genes annotated directly: enables, IEA (7):
PDE1A, PDE1B, PDE1C, PDE4C, PDE5A, PDE6H, PDE8A
